PMC2842492__F2
Homo sapiens, Harmonizome dataset PFOCR Pathway Figure Associations 2023

Transcripts regulating the mammalian cell cycle are up-regulated in the proliferative-phase endometrial epithelium (Pathway Figure Optical Character Recognition, )

Study: PMC2842492
Link: https://pfocr.wikipathways.org/figures/PMC2842492__F2.html
Set type: pathway

Genes (22):
APC ATM ATR BUB1 BUB3 CDC20 CDC25A CDC7 CDK1 CDK2 CDK4 CDK6 MCM3 MDM2 MPST MYT1 ORC2 ORC3 PCNA SKP2 SMAD3 SMAD4
